# centriolar satellite

Organism: Macaca mulatta
Source: Gene Ontology annotations
Aspect: cellular component
Evidence codes: IBA biological aspect of ancestor; IEA electronic annotation

A small (70-100 nm) cytoplasmic granule that contains a number of centrosomal proteins; centriolar satellites traffic toward microtubule minus ends and are enriched near the centrosome.

Genes annotated directly (4):
- CCDC57 (coiled-coil domain containing 57): is active in, IBA
- CSTPP1 (centriolar satellite-associated tubulin polyglutamylase complex regulator 1): located in, IEA | is active in, IBA; IEA
- C2CD3 (C2 domain containing 3 centriole elongation regulator): located in, IEA | is active in, IBA
- CCDC18 (coiled-coil domain containing 18): is active in, IBA

Genes annotated directly: located in, IEA (57):
ALDOB, BBS1, BBS2, BBS4, BBS5, BBS9, CCDC112, CCDC61, CCDC66, CENPU, CEP20, CEP63, CEP68, CFAP263, CYLD, DZIP1, EXOC7, FAM184A, FLOT1, FNIP2, HOOK3, IFT74, KATNA1, KIRREL2, KLHL41,
LRRC49, MAP3K11, MCRS1, MIB1, MICALL1, NEK1, NEK6, NR0B1, ODF2L, PARD6A, PATJ, PAX2, PCNT, PIBF1, PIK3R5, PJA2, PLK1, PRKCQ, PTPN20, RAB11A, RASSF7, SDCCAG8, SPAG5, SPAG9, TACC3,
TBC1D31, TEX9, TLN1, TMEM63A, TRAPPC14, TRAT1, TTC8

Genes annotated directly: is active in, IBA | located in, IEA (11):
- CCDC14 (coiled-coil domain containing 14)
- CEP131 (centrosomal protein 131)
- CEP290 (centrosomal protein 290)
- CEP72 (centrosomal protein 72)
- HIGD1A (HIG1 hypoxia inducible domain family member 1A)
- KNSTRN (kinetochore localized astrin (SPAG5) binding protein)
- PCM1 (pericentriolar material 1)
- SAXO6 (stabilizer of axonemal microtubules 6)
- SSX2IP (SSX family member 2 interacting protein)
- WDR62 (WD repeat domain 62)
- ZMYND10 (zinc finger MYND-type containing 10)

Identifier: GO:0034451
Parent terms: is a cellular anatomical structure; part of centrosome
